Organism: Homo sapiens
Source: Enrichr library Rare Diseases GeneRIF ARCHS4 Predictions
Set type: genes associated with a disease
Resource: https://www.ncbi.nlm.nih.gov/gene/about-generif

Genes (200):
ANAPC16, ORMDL2, AC007679.1, RP11-885L14.1, RP11-599B13.6, CHP2, ITGB7, CTD-2006C1.13, SLC10A2, APOBEC3G, NDUFC1, CDHR5, SNRPCP10, SENP8, RAD52, SLC6A19, TRAC, IAH1, SPCS2P4, CPO, RP11-115A15.2, CD3D, RP11-305M3.2, RP13-444K19.1, ING2,
SCNM1, RPL15P20, ABCB10P3, SLC5A1, RP11-49K24.6, ACE2, ATP1B3P1, IL32, MYO1A, VDAC3, FABP2, PBLD, PRAP1, CTLA4, TCF23, DPEP1, TRGJ2, ALDOB, CTB-167G5.3, RPS11P5, RPL7L1P5, TRAV13-2, SLC3A1, RNF7P1, TRGV1,
TRGC2, SVIL2P, DGUOK, NDUFV2, IL2RG, CDHR2, VDAC3P1, PMF1, RP11-134E15.1, DUSP5P1, RP11-66N5.2, CTD-3035D6.1, AC002985.3, MEP1B, RP11-153M7.1, TRAJ42, IGLL5, RP11-314N13.10, SI, RP11-3L10.3, CST7, CCL3L1, TRGJP1, SH2D2A, ARL6IP5,
RP11-111F16.2, SPRYD4, LRRC28, RP11-330L19.1, SLC7A9, TRBJ2-5, CTD-2122P11.1, MEP1A, NDUFV2P1, EIF1, APOBEC3C, RPL3P7, RANP6, SLC15A1, RP11-415I12.1, AC008065.1, ARSG, ZC3H12B, SMIM31, PIM2, AC005336.5, IGFLR1, TMED4, TMIGD1, HHLA2,
NAALADL1, RPS26P56, GBA3, TRBJ1-4, GZMB, MS4A10, SYNC, ACE, SAP18P2, AC004057.1, FKBP4P6, XPNPEP2, LAG3, RPL15P21, TRGV7, CH17-8C20.5, BTF3P10, CCL3, ANXA2P2, NKG7, RBM48, PSMC1P9, SIRPG, RP1-144F13.4, CTSW,
HOPX, CD8A, C1orf56, TRBJ1-5, NACA3P, IGLV2-14, CCL5, RPL36AP45, TRBV9, IL2RA, HTR1F, GPS2P1, ENPEP, TRGJ1, TRBJ2-1, ZNF157, AC017083.2, RPL3P2, SPCS1, SLC13A2, CRYGFP, ATPAF2, HSPA9P1, TRDJ3, TRAV27,
FKBP1C, TRBC2, DPM3, CTC-260F20.3, RP11-288E14.2, COA3, GUCA2A, TRDV3, RP11-440E5.1, UQCR11, MOGAT2, TIMM10B, PXT1, USHBP1, RP5-961K14.1, KLC3, NINJ2, TMEM236, DPP10, NDUFB8P2, SNRPCP13, ZNF662, FTLP3, CD2, SLC16A12,
NDFIP2, RP11-208P4.1, LINC02694, TM4SF20, RP11-480G7.2, NPM1P39, TRAV5, SCIN, HAVCR2, RPS26P2, LTB, TMEM220, SNRPCP2, JAK3, CRYBB2P1, PSMC1P11, RPL3P6, SMIM24, OSTCP4, AC079250.1, TRGJP2, CLNS1AP1, TRAJ47, MORF4L2, RP11-762I7.5

Gene list: Cerulean cataract
